Organism: Homo sapiens
Source: Human Protein Atlas

Genes (14):
- AKT1 (AKT serine/threonine kinase 1)
- AKT2 (AKT serine/threonine kinase 2)
- DCXR (dicarbonyl and L-xylulose reductase)
- DLAT (dihydrolipoamide S-acetyltransferase)
- G6PD (glucose-6-phosphate dehydrogenase)
- H6PD
- IGF2 (insulin like growth factor 2)
- INS (insulin)
- PDHA1 (pyruvate dehydrogenase E1 subunit alpha 1)
- PDHA2 (pyruvate dehydrogenase E1 subunit alpha 2)
- PDHB (pyruvate dehydrogenase E1 subunit beta)
- PGM1 (phosphoglucomutase 1)
- PGM2 (phosphoglucomutase 2)
- PGM2L1 (phosphoglucomutase 2 like 1)

Gene class: Glucose metabolism
